Organism: Sus scrofa
Source: Gene Ontology annotations
Aspect: biological process
Evidence codes: IEA electronic annotation; ISS sequence or structural similarity

Genes annotated directly (4):
- C5AR2 (complement C5a receptor 2): involved in, IEA
- IL17F (interleukin 17F): involved in, IEA
- LOC396842 (C-reactive protein, pentraxin-related): involved in, ISS
- PTPRC (protein tyrosine phosphatase receptor type C): involved in, IEA

Further genes annotated to more specific terms (48):
- PTPN22 (protein tyrosine phosphatase non-receptor type 22)
- TLR9 (toll like receptor 9)
- DUOX1 (dual oxidase 1)
- TIRAP (TIR domain containing adaptor protein)
- ZNF580 (zinc finger protein 580)
- LEP (leptin)
- ARRB1 (arrestin beta 1)
- NOS2 (nitric oxide synthase 2)
- HYAL2 (hyaluronidase 2)
- ANXA4 (annexin A4)
- TLR1 (toll like receptor 1)
- ADIPOQ (adiponectin, C1Q and collagen domain containing)
- F2RL1 (F2R like trypsin receptor 1)
- WNT5A (Wnt family member 5A)
- GDF2 (growth differentiation factor 2)
- TLR6 (toll like receptor 6)
- TNF (tumor necrosis factor)
- CHI3L1 (chitinase 3 like 1)
- RAB1A (RAB1A, member RAS oncogene family)
- LAMTOR5 (late endosomal/lysosomal adaptor, MAPK and MTOR activator 5)
- CD74 (CD74 molecule)
- TLR8 (toll like receptor 8)
- CLEC7A (C-type lectin domain containing 7A)
- SYK (spleen associated tyrosine kinase)
- IL17D (interleukin 17D)
- TLR7 (toll like receptor 7)
- SSC5D (scavenger receptor cysteine rich family member with 5 domains)
- AFAP1L2 (actin filament associated protein 1 like 2)
- ELANE (elastase, neutrophil expressed)
- TLR2 (toll like receptor 2)
- ANXA1 (annexin A1)
- TLR4 (toll like receptor 4)
- PRKD2 (protein kinase D2)
- PLA2G1B (phospholipase A2 group IB)
- IL6 (interleukin 6)
- RIPK1 (receptor interacting serine/threonine kinase 1)
- CACTIN (cactin, spliceosome C complex subunit)
- BPI (bactericidal permeability increasing protein)
- LBP (lipopolysaccharide binding protein)
- MYD88 (MYD88 innate immune signal transduction adaptor)
- BCL3 (BCL3 transcription coactivator)
- SERPINE1 (serpin family E member 1)
- MAPKBP1 (mitogen-activated protein kinase binding protein 1)
- F2R (coagulation factor II thrombin receptor)
- CD2 (CD2 molecule)
- MAVS (mitochondrial antiviral signaling protein)
- CD244 (CD244 molecule)
- RIGI (RNA sensor RIG-I)

GO term: regulation of interleukin-8 production
Any process that modulates the frequency, rate, or extent of interleukin-8 production.
Identifier: GO:0032677
Synonyms: regulation of IL-8 production
Parent terms: is a regulation of cytokine production
Regulates: regulates interleukin-8 production
Child terms with annotated genes: negative regulation of interleukin-8 production (11); positive regulation of interleukin-8 production (38)
